Phenotype: abnormal scapular spine morphology
Species: Mus musculus
Database: Mouse Genome Informatics, Mammalian Phenotype annotations of single-gene genotypes
Description: any structural anomaly of the triangular ridge on the dorsal aspect of the scapula which separates the supra- from the infraspinatous fossa and where the trapezius and deltoid muscles are attached
Identifier: MP:0004347
Synonyms: abnormal spine of scapula
Parent terms: is a abnormal scapula morphology

Genes whose perturbation gives this phenotype (4):
- Tbx15 (T-box 15): Tbx15<tm1Akis>/Tbx15<tm1Akis> PMID:15652702
- Pax1 (paired box 1): Pax1<un-i>/Pax1<un-i> PMID:16093716
- Nabp2 (nucleic acid binding protein 2): Nabp2<tm1.2Nfel>/Nabp2<tm1.2Nfel> PMID:22940690
- Sox9 (SRY (sex determining region Y)-box 9): Sox9<tm1Crm>/Sox9<+> PMID:11371614
